# translation initiation factor binding

Organism: Caenorhabditis elegans
Source: Gene Ontology annotations
Aspect: molecular function
Evidence codes: IBA biological aspect of ancestor; IEA electronic annotation

Binding to a translation initiation factor, any polypeptide factor involved in the initiation of ribosome-mediated translation.

Genes annotated directly (6):
- eif-3.C (Eukaryotic translation initiation factor 3 subunit C): enables, IEA
- rpb-4 (RNA polymerase Rpb4/RPC9 core domain-containing protein): enables, IBA
- eif-3.F (Eukaryotic translation initiation factor 3 subunit F): enables, IEA; IBA
- eif-2beta (Eukaryotic translation initiation factor 2 subunit 2): enables, IBA
- eif-2Bepsilon (Translation initiation factor eIF2B subunit epsilon): enables, IEA; IBA
- eif-3.B (Eukaryotic translation initiation factor 3 subunit B): enables, IEA

Further genes annotated to more specific terms (2):
- C37C3.2 (Eukaryotic translation initiation factor 5)
- mxt-1 (Eukaryotic translation initiation factor 4E-binding protein Mextli homolog)

Identifier: GO:0031369
Parent terms: is a protein binding
Child terms with annotated genes: eukaryotic initiation factor 4E binding (1); eukaryotic initiation factor eIF2 binding (1)
